Organism: Candida albicans SC5314
Source: Gene Ontology annotations
Aspect: biological process
Evidence codes: IBA biological aspect of ancestor; IMP mutant phenotype; ISS sequence or structural similarity

Genes annotated directly (7):
- CUP5 (H(+)-transporting V0 sector ATPase subunit c): acts upstream of or within, IMP PMID:23913543
- FAB1 (1-phosphatidylinositol-3-phosphate 5-kinase): acts upstream of or within, IMP PMID:12117957
- PEP12 (SNAP receptor): acts upstream of or within, IMP PMID:20023068
- TFP1 (H(+)-transporting V1 sector ATPase subunit A): acts upstream of or within, IMP PMID:25220074
- VMA2 (H(+)-transporting V1 sector ATPase subunit B): acts upstream of or within, IMP PMID:25038082 | involved in, IBA
- VMA7 (H(+)-transporting V1 sector ATPase subunit F): acts upstream of or within, IMP PMID:15870472; ISS PMID:15861817
- VPH1 (H(+)-transporting V0 sector ATPase subunit a): acts upstream of or within, IMP PMID:23316054 | involved in, IBA

Genes annotated directly: involved in, IBA (6):
- CAALFM_C300630WA (uncharacterized protein)
- NHX1 (bifunctional K:H/Na:H antiporter)
- STV1 (Stv1p)
- VMA13 (H(+)-transporting V1 sector ATPase subunit H)
- VMA6
- VMA8 (H(+)-transporting V1 sector ATPase subunit D)

GO term: vacuolar acidification
Any process that reduces the pH of the vacuole, corresponding to an increase in hydrogen ion concentration.
Identifier: GO:0007035
Parent terms: is a intracellular pH reduction
